Peromyscus gossypinus: curated Gene Ontology annotations
Source: UniProt-GOA
Evidence codes: ISS sequence or structural similarity

NADH dehydrogenase (ubiquinone) activity (molecular function, GO:0008137)
- MT-ND3 (NADH-ubiquinone oxidoreductase chain 3): enables, ISS

mitochondrial inner membrane (cellular component, GO:0005743)
- MT-ND3: located in, ISS

mitochondrial electron transport, NADH to ubiquinone (biological process, GO:0006120)
- MT-ND3: involved in, ISS
